Organism: Homo sapiens
Source: Enrichr library Jensen DISEASES
Set type: genes associated with a disease
Resource: http://diseases.jensenlab.org/

Genes (10):
- SPRR1B (small proline rich protein 1B)
- KRT6B (keratin 6B)
- KRT16 (keratin 16)
- KRT9 (keratin 9)
- KRT2 (keratin 2)
- IVL (involucrin)
- FLG (filaggrin)
- ATP2A2 (ATPase sarcoplasmic/endoplasmic reticulum Ca2+ transporting 2)
- LORICRIN (loricrin cornified envelope precursor protein)
- PADI1 (peptidyl arginine deiminase 1)

Gene list: Epidermolytic hyperkeratosis
